Organism: Gallus gallus
Source: miRDB v6.0
Method: targets predicted by MirTarget, scored from 50 to 100; a score above 80 is most likely real

Predicted targets, score 80 to 90 (206):
HHEX, RPL35A, MEGF11, AP2M1, NAXD, NPAT, NIPSNAP2, ANKRD13C, ANXA11, NDUFAF4, AEBP1, NUSAP1, SLC38A11, ARFGEF1, E2F4, TLK1, HMP19, TMEM161B, GPR6, CLPTM1L, CKAP5, CLK4, SLU7, ZEB2, C6orf120,
CCNC, RFX7, ZCCHC24, NUP153, KDM4C, PPP1R8, PPP2R5C, CCDC58, NRG4, FBXL2, ATP1B1, BRPF3, DIS3L, HMGCS1, PCDH9, ST7, RALBP1, LATS1, ZBTB21, APBB2, ERBIN, SHROOM3, AGR2, ATP2A2, ANKS1A,
ERCC6L2, SNRPD1, P4HB, RAP1B, ACBD3, HNF1B, MAGI3, CRYZ, DIPK2A, PRDM1, LYAR, PCDH7, KIFAP3, RNPS1, NKIRAS1, FAM49B, NEUROD6, MTDH, RAB5C, LGALSL, XIRP1, TPD52L2, INSR, RBM23, RIT1,
ADAMTSL3, FGF7, ATAD2B, HOMER2, ACVR2A, P2RX5, SEPTIN7, KIF13A, SAXO6, STXBP5L, MITF, DUSP7, MVB12B, TMEM271, EPCAM, FGD3, ULK1, FOXA2, ABCD3, BMP10, BAZ1A, PPP1R13B, AKAP1, HIVEP1, PPM1A,
ARHGAP5, MGAT4A, MAP3K8, ANLN, YPEL2, MSRB3, NUP54, PABIR2, CHL1, ONECUT2, MPP4, SIM1, RIMS2, ZFYVE21, SHOC2, AXIN1, ARHGEF39, KCTD10, COL8A2, CXCR4, SLC39A9, RHPN1, PDE10A, SOX2, AKT3,
SOSTDC1, NKTR, FAM126A, GNAQ, XIRP2, KCNQ2, CREB3L2, RBM27, LOC416086, JADE2, FBRSL1, SORCS3, CSMD1, BRD10, SOUL, NECTIN3, MYO16, NELFA, SRPK2, ATRN, ADAMTS5, ZBBX, IRS4, CUX1, THAP5,
ABRAXAS1, E2F8, ASCL1, RNF38, HSPD1, HOXB2, TRMT5, CLEC16A, ZNF469, KLF9, SEMA5B, PIM3, CREB5, VEZF1, MTMR12, DCBLD2, DDRGK1, AUTS2, PLK1, CEP44, VPS13A, UBE2G1, ARID1B, CWC22, RRBP1,
PAN3, CACNA1C, CRMP1, NAA16, SLC38A2, FGFR2, RGL4, ACOT11, TSHZ1, PITPNM3, KMT2C, SELENOP1, JAZF1, CGGBP1, SPAG9, REV3L, RPS6KA6, CACNA2D1, NR2C2, ADGB, NAMPTP1, KIAA1217, TMEM243, ZHX2, ZIC2,
BBX, STX2, TDRD15, PDIA5, AKAP11, GTF2A1

Predicted targets, score 90 to 100 (154):
RAB14, FAM169A, OLFML2B, PPP1R12A, SERPINE2, FBXO34, SAMSN1, ZMIZ1, FOXO1, JMJD1C, AFF4, RFC1, NEO1, ZBTB43, CDYL2, GRTP1, CSMD2, DEK, USP47, EVC, RAB3A, GTPBP1, TCF7L2, NAV2, TGM3,
S1PR3, LRP6, PREX2, MAST4, COL4A1, CDKN1C, PLPPR1, HELB, COPS7B, ABCC5, GLCCI1, KATNAL1, ADNP, CALN1, MLLT10, ANTXR1, EFTUD2, CCDC127, GNB4, GPX8, PPP3CA, MYBL1, LRP12, PHF2, L3MBTL3,
STAG1, DACH1, ATRNL1, ADAMTSL1, CPLX1, STRBP, KIF26A, POLD2, CHD1, SLAIN2, MKL2, DERL1, SYNGR3, LYPLA1, CACNA1D, KDM2B, IER5L, BCL7A, DCUN1D1, FIGN, ASPM, NET1, TAF11, CEMIP2, FAM76B,
BPTF, PDIA3, COL13A1, PPP1R19L, GRHL2, TRIO, ADAM10, U2SURP, PUM1, CDYL, BCL6, SETBP1, BMP7, GLI2, PDE12, RPL29, AKIP1, UHRF1, MBNL1, RAB10, AP1S3, DAB1, GRAMD4, NPAS3, SLC25A12,
KRAS, SPRY2, NAA25, KRIT1, PPP1CC, ARID4B, LOC770450, IL33R, MKX, CTHRC1, CDC42SE2, MAN1A1, MBD5, TOP2B, FZD6, PPARGC1A, ZBTB49, TTBK2, SP3, GRB10, TBC1D15, TCERG1L, MBTD1, CTDSPL2, SOX3,
SLC30A7, CFTR, SMPX, LRIG1, MIER3, RXRA, SMARCC1, NUDT21, LRP1B, GRK4, SUSD6, HNRNPU, GDNF, CDH11, TANC2, COQ8A, CCNA2, BCL11A, KPNA4, HCFC2, PDXP, SOX1, SLC20A2, LEO1, RNF139,
FUBP3, GABPB1, SAT1, SNAPC1

Transcript models since retired from RefSeq, score 80 or more (292):
XM_004935478, XM_004935624, XM_004936092, XM_004936093, XM_004936094, XM_004936095, XM_004936096, XM_004936099, XM_004936106, XM_004936444, XM_004936446, XM_004938282, XM_004939076, XM_004939667, XM_004940040, XM_004940041, XM_004940500, XM_004940501, XM_004940502, XM_004940505, XM_004940506, XM_004940510, XM_004941321, XM_004941525, XM_004941881,
XM_004942813, XM_004943828, XM_004944286, XM_004945071, XM_004945565, XM_004945962, XM_004947099, XM_004947100, XM_004947102, XM_004947264, XM_004949410, XM_015275154, XM_015275234, XM_015275593, XM_015275648, XM_015275671, XM_015275870, XM_015275956, XM_015275979, XM_015276006, XM_015276240, XM_015276358, XM_015276750, XM_015276761, XM_015276895,
XM_015276902, XM_015276904, XM_015276905, XM_015277356, XM_015277358, XM_015277531, XM_015277532, XM_015277581, XM_015277824, XM_015277872, XM_015278741, XM_015278744, XM_015278750, XM_015278755, XM_015278762, XM_015279048, XM_015279049, XM_015279050, XM_015279052, XM_015279053, XM_015279424, XM_015280086, XM_015280152, XM_015280154, XM_015280157,
XM_015280165, XM_015280166, XM_015280167, XM_015280168, XM_015280169, XM_015280175, XM_015280177, XM_015280178, XM_015280179, XM_015280180, XM_015280182, XM_015280187, XM_015280341, XM_015280344, XM_015280480, XM_015280557, XM_015280558, XM_015280559, XM_015280560, XM_015280562, XM_015281144, XM_015281146, XM_015281222, XM_015281223, XM_015281224,
XM_015281226, XM_015281227, XM_015281228, XM_015281229, XM_015281230, XM_015281261, XM_015281300, XM_015281400, XM_015281434, XM_015281439, XM_015281796, XM_015282021, XM_015282028, XM_015282030, XM_015282033, XM_015282331, XM_015282360, XM_015282693, XM_015282737, XM_015282838, XM_015282979, XM_015282980, XM_015283076, XM_015283162, XM_015283435,
XM_015283984, XM_015284132, XM_015284133, XM_015284134, XM_015284135, XM_015284136, XM_015284337, XM_015284398, XM_015284526, XM_015284550, XM_015284551, XM_015284730, XM_015284937, XM_015284938, XM_015284939, XM_015284940, XM_015284941, XM_015284942, XM_015285456, XM_015285457, XM_015285458, XM_015285459, XM_015285478, XM_015285599, XM_015285721,
XM_015285814, XM_015286092, XM_015286441, XM_015286464, XM_015286473, XM_015286485, XM_015286498, XM_015286507, XM_015286510, XM_015286547, XM_015286558, XM_015286578, XM_015286581, XM_015286584, XM_015286598, XM_015286607, XM_015286633, XM_015286643, XM_015286652, XM_015286657, XM_015286868, XM_015286928, XM_015287500, XM_015287594, XM_015287631,
XM_015287771, XM_015287945, XM_015288100, XM_015288288, XM_015288290, XM_015288548, XM_015288554, XM_015288555, XM_015288556, XM_015288652, XM_015288654, XM_015288854, XM_015289489, XM_015289768, XM_015289771, XM_015289787, XM_015289876, XM_015289883, XM_015289884, XM_015290433, XM_015291191, XM_015291259, XM_015291362, XM_015291385, XM_015291444,
XM_015291508, XM_015291758, XM_015291760, XM_015291850, XM_015291988, XM_015292114, XM_015292115, XM_015292235, XM_015292237, XM_015292238, XM_015292240, XM_015292241, XM_015292788, XM_015292975, XM_015292976, XM_015292977, XM_015292978, XM_015292979, XM_015292980, XM_015292981, XM_015292982, XM_015292983, XM_015292984, XM_015292985, XM_015292986,
XM_015292988, XM_015292989, XM_015292990, XM_015292991, XM_015292992, XM_015292993, XM_015292994, XM_015292997, XM_015292999, XM_015293000, XM_015293002, XM_015293005, XM_015293116, XM_015293435, XM_015293465, XM_015293588, XM_015293589, XM_015293590, XM_015293981, XM_015294063, XM_015294137, XM_015294274, XM_015294275, XM_015294314, XM_015295360,
XM_015295361, XM_015295365, XM_015295366, XM_015295367, XM_015295540, XM_015295541, XM_015295542, XM_015295543, XM_015295544, XM_015295547, XM_015295548, XM_015295632, XM_015295634, XM_015295638, XM_015295639, XM_015295784, XM_015295785, XM_015295787, XM_015295865, XM_015296408, XM_015296409, XM_015296484, XM_015296635, XM_015296636, XM_015296637,
XM_015296639, XM_015296702, XM_015297371, XM_015297597, XM_015297802, XM_015299442, XM_015299443, XM_015301124, XM_015302578, XM_414141, XM_418494, XM_418864, XM_420402, XM_420680, XM_421333, XM_423746, XM_428938

microRNA: gga-let-7c-3p
